UFM1-modified protein reader activity
Rattus norvegicus, Gene Ontology annotations

A molecular adaptor recognizes and binds a target protein containing a UFM1 modification and brings the target protein into contact with another protein to allow those proteins to function in a coordinated way.

Identifier: GO:0141185
Synonyms: UFM1 modified protein reader activity; UFM1-dependent protein binding
Parent terms: is a ubiquitin-like protein reader activity
Aspect: molecular function
Evidence codes: IEA electronic annotation; ISO sequence orthology

Genes annotated directly (3):
- Saysd1 (SAYSVFN motif domain containing 1): enables, ISO
- Stk38 (serine/threonine kinase 38): enables, IEA; ISO
- Ddrgk1 (DDRGK domain containing 1): enables, IEA; ISO
